# Top 500 up genes for SARS-CoV-2 infection in Rhesus macaques at Group 3 dose in PBMCs at 7 DPI from GSE156701

Organism: Homo sapiens
Source: Enrichr library COVID-19 Related Gene Sets 2021
Set type: gene sets from coronavirus studies: infection signatures, host interactors and screen hits
Resource: https://maayanlab.cloud/covid19/

Genes (482):
AASS ABCA5 ABI3 ACAD9 ACO1 ACP2 ACSL3 ADA ADAMDEC1 ADAMTS10 ADAMTS7 AGRN AIFM2 ALG9 ANKRD35 ANKRD39 AP3M2 APOBEC3A APOBEC3B APOE APOL2 APOL6 APTX AQP1 ARAP2
ARHGAP11A ARHGAP35 ARHGEF3 ASAP3 ATAD2 ATF3 ATP13A1 AUNIP AZU1 BACE1 BPI BST2 BUB1 CACNA1D CAV2 CC2D1B CCDC102A CCDC124 CCDC7 CCL22 CCL3L1 CCL3L3 CCL5 CCNB2 CCND2
CCR5 CD248 CD300E CD3D CD3G CD7 CD8A CD8B CD96 CDC20 CDC45 CDC6 CDCA2 CDCA3 CDCA8 CDHR5 CDKN1C CDKN2C CDKN3 CENPN CEP55 CHAF1A CHST12 CIMAP3 CISD3
CISH CKS1B CLC CLEC2D CLNK CMA1 CMPK2 CNTROB COA1 COL11A1 COMTD1 COPS4 COX6C COXFA4 CPA3 CPA6 CRISP3 CRTAM CRY1 CSF1 CSPG5 CTPS1 CTSC CTSG CTSW
CTTNBP2 CX3CR1 CXCL10 CXCL12 CXCR6 CYB561D2 CYP51A1 CYSLTR2 DCLRE1B DDX19B DDX60 DEFA1 DEFA3 DEFB1 DHCR7 DHDH DHFR DHX58 DIAPH3 DNAH7 DNAJC25 DNMT1 DPP3 DRAP1 DTL
E2F8 EFCC1 ELANE ELP3 EMC9 ENPP4 EPB42 EPX ERLIN1 ETFA EVL EXOC4 FABP4 FABP5 FADS1 FAM117A FAM216B FASN FBXL14 FBXL15 FBXO6 FCGR3B FDFT1 FDPS FGFBP2
FHAD1 FLYWCH2 FPGS FRMD4B FSIP1 FSTL1 GBP2 GBP3 GBP6 GFI1 GFRA2 GIMAP1 GIMAP2 GIMAP4 GIMAP6 GIMAP7 GIMAP8 GINS2 GINS3 GLCCI1 GLMN GOLIM4 GOT1 GPR171 GPX3
GTF3C6 GUF1 GYPC GZMA GZMB GZMH GZMM HAUS1 HAUS3 HDAC7 HEG1 HERC5 HERC6 HIPK1 HIVEP2 HJURP HMBS HMMR HP HPSE HSD11B1L HYAL3 IDI1 IER3 IFI16
IFI27 IFI44 IFI44L IFIT1B IFIT2 IFIT5 IFRD2 IFT70B IKZF2 IL10 IL12RB2 IL2RB IMMP1L IRF7 ISG15 ISG20 ISYNA1 ITGA4 JAKMIP1 JAKMIP2 KIF22 KIF2C KIFC1 KLF12 KLHDC7B
KLRC1 KLRC3 KLRD1 KLRF1 LAG3 LAS1L LCK LEO1 LGALS3BP LGMN LIG1 LIPA LPL LRFN1 LTC4S LTF LY6E MAD2L2 MAGEH1 MAN1A1 MAPK11 MB MCM10 MCM2 MCM5
MCM7 MCOLN2 MELK METRN METTL15 MGMT MLLT6 MNAT1 MORN4 MOV10 MPO MR1 MROH1 MRPL13 MRPL46 MRPL47 MRPS22 MRPS28 MS4A2 MS4A7 MTAP MVK MX1 MX2 MYB
MYEF2 MYO6 MYOF NCAPD3 NCOA7 NCR1 NDUFAF6 NFIA NKG7 NMUR1 NOC4L NPM1 NR1H3 NSG1 NSUN3 NTPCR NUCB2 NUCKS1 NUDT1 NUF2 NUP133 OAS1 OAS2 OASL OLFM2
OLFM4 OLIG2 OSR2 P2RY14 P2RY6 PALLD PAQR9 PARP11 PARP12 PBDC1 PCDH1 PCED1B PDCD1LG2 PDGFD PDGFRB PDHA1 PDP2 PDZD11 PFKP PHB2 PHF13 PHF19 PHLPP2 PI4K2B PIGT
PLA2G4C PLAT PLD4 PLEKHA5 PLEKHH3 PLEKHN1 PLVAP PLXND1 PML POLA1 POM121C PPP2R1B PPP2R2B PRDX2 PRF1 PRG2 PRG3 PRKCA PRKCH PROSER1 PRPS2 PRR5L PRSS57 PRTN3 PSMG4
PTGIR PTPN4 PTPN7 PTTG1 PXMP4 RAB3IL1 RAB44 RAD18 RAD51AP1 RAMP2 RANBP10 RBBP7 RDM1 REEP6 RGL4 RGS1 RGS12 RGS3 RGS9 RNF14 RPA3 RPS27L RPS7 RSAD2 RTN2
RTP4 RUNX3 RWDD3 RXRG S100A16 S1PR5 SAMD3 SAMHD1 SARS2 SASH1 SCLT1 SCUBE1 SDC3 SEMA3G SERPINB9 SERPING1 SFXN3 SH2D1A SIDT1 SIGLEC1 SIRPG SKA2 SLAMF7 SLC14A1 SLC25A10
SLC25A53 SLC29A1 SLC38A5 SLC3A2 SLC43A1 SLC4A1 SLC6A9 SLCO4A1 SLFN5 SNAPC2 SNPH SNRPA SNRPE SNTB1 SPC25 SPN SPRY2 SSBP4 STAT2 STAT4 STIM1 STOM SUCNR1 SYNE1 SYTL2
TARBP2 TARP TASP1 TBCK TBX21 TCF7L2 TCN1 TFRC THEMIS TIFAB TK1 TMCC2 TMEM123 TMEM141 TMEM14A TMEM182 TMEM51 TMPRSS2 TMSB15B TNFRSF18 TOMM40L TOR1B TOX TPX2 TRIM10
TRIM14 TSHZ1 TSPAN2 TSPAN4 TTLL10 TTLL11 TUBG1 TXK TYMS UBASH3A UROD USP18 VMA22 VNN1 VWA1 WDHD1 WDR7 WDR76 XK XPO7 YEATS4 ZAP70 ZBP1 ZCCHC18 ZCCHC2
ZDHHC12 ZNF182 ZNF282 ZNF430 ZNF526 ZNF618 ZWILCH

Study: GSE156701
